GO term: adenylate cyclase-activating adrenergic receptor signaling pathway
Species: Drosophila melanogaster
Database: Gene Ontology annotations
Description: An adenylate cyclase-activating G protein-coupled receptor signaling pathway initiated by a ligand binding to an adrenergic receptor on the surface of the target cell, and ending with the regulation of a downstream cellular process.
Identifier: GO:0071880
Synonyms: activation of adenylate cyclase activity by adrenergic receptor signalling pathway; adrenergic receptor, adenylate cyclase activating pathway; adrenergic receptor, adenylyl cyclase activating pathway
Parent terms: is a adenylate cyclase-activating G protein-coupled receptor signaling pathway; is a adrenergic receptor signaling pathway
Aspect: biological process
Evidence codes: IBA biological aspect of ancestor

Genes annotated directly: involved in, IBA (8):
Octbeta1R Octbeta3R TyrR DopEcR CG12290 Dop1R2 Octbeta2R TyrRII
